Gene set: Secondary Physiologic Amenorrhea
Species: Homo sapiens
Database: Harmonizome dataset DisGeNET Gene-Disease Associations
Link: https://www.disgenet.org/browser/0/1/0/C0232940
Set type: disease
Association: gene-disease associations curated from genetic association studies
Measurement: genetic association by data aggregation from genome-wide association and other genetic association studies

Genes (57):
HS6ST1, AGPAT2, PPARG, CD38, EIF2B2, NUP107, BSCL2, POLG, LHCGR, BMP15, SPIDR, CHD7, FOXL2, NR5A1, ANOS1, CAV1, WDR11, SPRY4, WRN, NSMF, EIF2B1, KISS1, PTH, PROK2, EIF2B4,
GDF9, LMNA, GNRHR, MRPS22, KISS1R, FOS, DIAPH2, PSMC3IP, FGF17, EIF2B3, EIF2B5, FSHR, AR, PROKR2, CAVIN1, FGF8, LHB, BPTF, PAPSS2, FMR1, ERCC6, TACR3, TAC3, BRD2, ERAL1,
DICER1, FIGLA, DUSP6, GNRH1, PSMD12, NOBOX, FGFR1
